Organism: Homo sapiens
Source: Alliance of Genome Resources disease annotations
Evidence codes: IEA electronic annotation; IEP expression pattern; IMP mutant phenotype

Associated genes (6):
- ANXA7 (annexin A7): marker, IEP PMID:17708571
- CRKL (CRK like proto-oncogene, adaptor protein): marker, IEP PMID:16391854
- MRE11 (MRE11 double strand break repair nuclease): implicated via orthology, IEA based on MRE11 (Sce)
- PML (PML nuclear body scaffold): implicated, IMP PMID:19058256
- SNAI1 (snail family transcriptional repressor 1): implicated via orthology, IEA based on Snai1 (Mmu)
- SRSF6 (serine and arginine rich splicing factor 6): marker, IEP PMID:24440982

Further genes annotated to more specific terms (60):
- XRCC5 (X-ray repair cross complementing 5)
- DDX5 (DEAD-box helicase 5)
- OCA2 (OCA2 melanosomal transmembrane protein)
- OGG1 (8-oxoguanine DNA glycosylase)
- POT1 (protection of telomeres 1)
- TGFBR1 (transforming growth factor beta receptor 1)
- XRCC3 (X-ray repair cross complementing 3)
- RPE65 (retinoid isomerohydrolase RPE65)
- PIK3CA (phosphatidylinositol-4,5-bisphosphate 3-kinase catalytic subunit alpha)
- TYR (tyrosinase)
- MITF (melanocyte inducing transcription factor)
- VDR (vitamin D receptor)
- GRM1 (glutamate metabotropic receptor 1)
- BAP1 (BRCA1 associated deubiquitinase 1)
- CDK4 (cyclin dependent kinase 4)
- DDR1 (discoidin domain receptor tyrosine kinase 1)
- DNMT3B (DNA methyltransferase 3 beta)
- CTLA4 (cytotoxic T-lymphocyte associated protein 4)
- GSTT1 (glutathione S-transferase theta 1)
- SHH (sonic hedgehog signaling molecule)
- MMP1 (matrix metallopeptidase 1)
- PTCH2 (patched 2)
- PDCD4 (programmed cell death 4)
- BRAF (B-Raf proto-oncogene, serine/threonine kinase)
- SMO (smoothened, frizzled class receptor)
- EML1 (EMAP like 1)
- ARHGAP44 (Rho GTPase activating protein 44)
- TP53 (tumor protein p53)
- ICAM1 (intercellular adhesion molecule 1)
- MC1R (melanocortin 1 receptor)
- MIR21 (microRNA 21)
- TERT (telomerase reverse transcriptase)
- STAT3 (signal transducer and activator of transcription 3)
- XRCC6 (X-ray repair cross complementing 6)
- STK11 (serine/threonine kinase 11)
- MMP9 (matrix metallopeptidase 9)
- CDKN2A (cyclin dependent kinase inhibitor 2A)
- FANCA (FA complementation group A)
- CTCF (CCCTC-binding factor)
- CD40 (CD40 molecule)
- CHAF1B (chromatin assembly factor 1 subunit B)
- CCL2 (C-C motif chemokine ligand 2)
- GSTM1 (glutathione S-transferase mu 1)
- GLI1 (GLI family zinc finger 1)
- PTCH1 (patched 1)
- AGT (angiotensinogen)
- SPA17 (sperm autoantigenic protein 17)
- BRCA2 (BRCA2 DNA repair associated)
- KNSTRN (kinetochore localized astrin (SPAG5) binding protein)
- AFF4 (ALF transcription elongation factor 4)
- SUFU (SUFU negative regulator of hedgehog signaling)
- FYN (FYN proto-oncogene, Src family tyrosine kinase)
- FGFR3 (fibroblast growth factor receptor 3)
- NLRP1 (NLR family pyrin domain containing 1)
- MMP2 (matrix metallopeptidase 2)
- RASA1 (RAS p21 protein activator 1)
- HIF1A (hypoxia inducible factor 1 subunit alpha)
- CRNKL1 (crooked neck pre-mRNA splicing factor 1)
- CD68 (CD68 molecule)
- FANCD2 (FA complementation group D2)

Disease: skin cancer
An integumentary system cancer located in the skin that is the uncontrolled growth of abnormal skin cells.
Identifier: DOID:4159
Synonyms: cancer of skin; cancer of the skin; CA - skin cancer; malignant neoplasm of skin; melanoma and non-melanoma skin cancer; skin cancers
Parent terms: is a integumentary system cancer; is a Skin Neoplasms
Child terms with annotated genes: skin carcinoma (27); skin melanoma (36)
